# KMT2A (lysine methyltransferase 2A)

Organism: Homo sapiens
Source: ChEA3 tissue library, lung
Content: genes co-expressed with the factor in samples of this tissue

Co-expressed genes (300):
PRRC2C BPTF ASH1L MDN1 KMT2C SETD2 HELZ CEP350 MYCBP2 TUT4 CHD6 ALMS1 MGA DICER1 BRWD1 SCAF8 FRYL PHF3 UBN2 NSD1 PRR14L SOS1 ANKRD17 HUWE1 HERC1
NIPBL TPR USP24 EP300 CLASP1 RBM12B NBPF19 SMG1 SETD5 PHIP LATS1 BDP1 SMG1P1 CHD7 SPEN PBRM1 RP11-274B21.1 ATRX KANSL1 MED13 TRRAP ARID1B ZNF407 UBR5 NF1
BLTP1 HECTD4 ATM USP34 ZNF292 AKAP9 ZMYM2 NSD3 CHD2 RIF1 SON PCNT LRBA ZKSCAN8 RP11-1023L17.1 BOD1L1 CBL AGO2 NBPF9 LCOR ARID1A TNRC6C ZNF460 UBR4 ARHGAP32
TULP4 PCNX1 RNF169 NCOA6 ARHGEF12 CHD8 GPATCH2L SPG11 KIF1B ELK4 BAZ2B WDFY3 LRRC37A4P CELF1 NKTR NBPF20 DIDO1 TNRC6B NR2C2 MYSM1 PUM1 ZNF236 DGKH VPS13D SETBP1
HIVEP1 DDI2 LRIG2 ICE1 DMTF1 CDK13 CLOCK ZBTB37 DOP1A SMCHD1 VPS13B ARFGEF1 PFN1P2 UTRN BIRC6 RP11-829H16.5 ASXL2 MACF1 CH17-472G23.4 KMT2D PHF8 CHD9 RC3H1 ANKRD36 NBPF10
ZBED6 TMEM14EP PDS5A GTF2I BRWD3 TRIP12 UBXN7 SETX ZMYM4 SMC5 DDX6 OGT CEP192 BTAF1 RANBP2 NUP153 FAM193A NDUFA3P2 ZBTB44 ZNF451 ATF7IP TRIM33 ZNF532 RALGAPB MRTFB
ATAD2B BRAF DYNC2H1 ZNF91 CNTRL XRN1 RFX7 FUBP1 RP11-188C12.2 CPLANE1 SP1 NPIPB4 MED12 ZNF318 NCOA2 TCF20 ZNF736 TTC3 NOTCH2NLA MTR KAT6B CNOT1 TET1 PHB1P2 PHC3
WNK1 FOXJ3 ZNF782 PGAP1 RPRD2 MED14 ANKHD1 AGO3 MAML2 KDM5A ZNF141 EMSY WDR27 TASOR MATR3 ZC3H11A NBPF12 NBPF26 SIN3A BNIP3P42 ATXN1 UBR2 JMJD1C EPB41 PRDM2
BRD10 INO80D AFF1 PRSS48 EP400 UBE3A TNKS PCM1 BCOR ERCC6L2 PIKFYVE MTOR SCAF11 NIN LNPEP MDM4 UBR3 ZNF510 ZNF678 ATG2B NUP214 SMG7 RBM33 LTN1 RICTOR
RSF1 ZBTB40 AC104058.1 NBAS QSER1 GIGYF2 NBPF14 POGZ ABI2 MED13L NFRKB ZZZ3 SYNRG SMARCC1 DCAF16 RP11-551G24.2 DMXL1 SP3 RALGAPA2 UBE4A SMG1P3 VPS13C LPP SZT2 SLC5A3
ARID2 AIG1P1 MON2 GOLGB1 SPDYE16 IGSF9B MAP3K4 PRRC2B VCPIP1 PSMD10P1 NPIPB5 TET2 FBXW7 ZNF107 WASH5P N4BP2 ERC1 HMBOX1 RBM26 HTT DHX36 TAOK1 CTD-2540L5.9 ZNF609 CBX5
ITPR2 PATJ CDK12 TET3 CREBBP XPO4 SFSWAP ANKRD12 PDS5B SMG1P4 MTRNR2L11 SHPRH ZNF264 ADAM22 CLDN20 SDHAP2 PIK3C2A AC021876.4 RBM25 ERCC6 NBEAL1 APC AFF4 TAS2R30 DDX3P1
